# BMPR1A (bone morphogenetic protein receptor type 1A)

Organism: Homo sapiens
Source: KEA3, The Kinase Library library
Content: substrates predicted from peptide-array kinase motifs

Predicted substrates (667):
MCM2, FTSJ3, POP5, WDR43, TTF1, CEP68, CHGB, EIF3B, RTN2, PRCC, LAT2, NEK3, SHPRH, RBPJ, ZCRB1, SFN, MSH6, SLC9A5, BPTF, SAP30BP, PNISR, SZT2, LRRC8D, CPD, HSP90B1,
POLR1F, ZC3H11A, CKMT2, PABPC1L2A, ATN1, PREX1, EIF5, ZFC3H1, CHD4, RPS6KB2, PGRMC2, BORCS8-MEF2B, ZBTB2, BZW2, CBL, UBE2O, TRAF7, U2SURP, NIPBL, SUPT6H, VRK3, CCNF, WAPL, MTRES1, PRKAA1,
MAGED4, NPM1, PLEKHG1, RET, SETD1A, TP53I13, LIG1, SAMD14, MGA, PTGES3, SSX1, CHD1, RRP1B, ESF1, PWP1, USP34, SMTNL2, POLR2M, PSMD2, PCLO, THOC5, F5, GOLM1, PPP1R1B, TPMT,
PLEKHF1, TJP3, DMXL1, PDCL, PDAP1, DDX47, BCCIP, ZNF276, GTF2A1, CDC37, PIK3R1, APP, RPL22L1, RBBP6, CFTR, SNX24, CHM, BOD1L1, USP10, NBAS, IKBKB, MYBPC1, COIL, SBF1, PCNA,
EIF4G1, CLIC1, MARCHF7, ALKBH5, ZC3H8, TSR1, TMEM115, MIS18BP1, ITGA2, SRRT, RPLP1, WASHC2A, TCF25, CAVIN2, UBR4, ANXA6, MCM3, NUCLEOLIN, SMARCC1, WBP11, UTP20, UTP18, TJP1, BRF1, RANBP2,
DNAJC1, NES, TADA3, GTF3C1, XRCC4, RAPH1, OTUD4, SCG2, HDAC2, TTN, MDC1, TGS1, SH3PXD2B, ZFAND3, NKAPD1, ZNF511, DIS3L2, INO80, USP39, POLR3G, SLC4A1AP, ARHGAP30, SSX7, SRPK1, CCDC77,
ERICH4, KIAA1328, USP9X, CREB1, WASF2, GTF2I, RCAN3, PACC1, HIRIP3, SNX19, CLN3, IP6K2, SLC9A7, XRN1, TOR1AIP1, STMN1, KTN1, SMC4, PJA1, EIF1AD, SENP2, ENAH, SMARCD3, RNF213, BSN,
C2CD5, VPS13A, SHTN1, RBM25, SCD5, BCL10, HP1BP3, ARHGEF26, PLEKHF2, NAP1L4, DHX57, ANTXR1, IPO8, NOL8, USP20, NAA10, PLCH1, MXRA7, CAMSAP3, TUBB3, MPHOSPH8, PABPC1L2B, OCLN, NRCAM, RETREG2,
TPR, PWP2, ENOX2, EIF4G3, PRRC2B, ITPRID2, GTF3C3, POLR2E, CEP170, EML6, FANCB, MDM2, SSX3, RCOR1, CLNS1A, STX16, CASC3, INF2, NACA, CREBBP, ATXN2, RNF7, CERS4, SPON1, M6PR,
HSPH1, PATJ, GNL2, PPFIBP1, ZNF652, CPSF2, WWC2, PURB, HAUS7, MAPK14, NAPG, SSX2, SERGEF, EIF4G2, PPP1R12A, PRDM4, CHD8, ABCC4, ARHGAP29, MAGED4B, HIVEP1, XRN2, SERPINA10, DNTTIP2, THAP12,
ZRANB2, SLA, STIMATE-MUSTN1, NOP2, UBTF, VAMP8, ERCC6, SAFB, GPN1, NFKBIA, CCDC97, SDAD1, ZBTB1, PACSIN3, PAGR1, DMTF1, HDAC1, RERE, FAM174C, SFSWAP, FBP2, PHF14, NCOR1, RPS18, USP1,
ERBIN, GAK, SNIP1, MRPL1, ZNF697, G3BP1, RIOK2, WASHC2C, MGRN1, SLC7A6OS, COPB1, MAP1A, CDC34, DSG2, FAM169A, RRP15, GPAM, TAX1BP1, KDM1A, PCM1, CAVIN4, SET, RPLP2, GGNBP2, ANKS3,
HERC2, ZDBF2, ACBD5, HSP90AB1, MLLT1, G3BP2, AKAP12, WDR44, HDLBP, RBM33, OSBPL5, MEF2B, PCNP, MCM10, GCOM1, TUBB1, USP42, CLASP1, LMBRD1, SOX13, MYH7, FLVCR2, BRMS1, GCSH, DOP1B,
ANK2, PBRM1, FBXO46, NEB, LEO1, MSL3, LSP1, ISY1, SRCAP, PRMT6, PHTF1, RELA, SP100, HPS5, UBR5, TMEM51, PHLDB2, ABT1, MRTO4, NCAPD2, NOLC1, BNC2, DDX21, BCLAF1, SMARCA2,
TMEM45A, SETD1B, KAT6A, NEFL, TP53BP1, ATRX, EIF2AK4, ICE1, RFX3, PACS1, ENTR1, PRR12, DDX41, SARNP, MIER2, CAST, DNAJC2, STK4, NOM1, GPATCH11, TACC1, CAVIN3, SAAL1, PAXBP1, PSMA3,
MAP1B, DDX50, EIF3CL, CC2D1A, CADPS2, KRI1, SERBP1, ANLN, SMARCAD1, CTDP1, RB1CC1, PUS7, SCAF8, ERBB3, MON1A, LARP7, CDC37L1, MYLK, FTO, USO1, NPM3, RCOR2, SNX1, MNMIP1, A2M,
DHX16, SMARCA4, RREB1, STK26, SEL1L, SPEN, HJURP, TRIP12, EEF1B2, ATG9A, IL16, ARHGEF12, ANKHD1, UVSSA, GIT1, TVP23B, POLR1A, ZNF511-PRAP1, CAV1, RAD9A, ZNF777, ILF2, ATP10A, HNF1A, IGF2R,
BRIP1, SPAG9, SPAG1, OSTF1, FRA10AC1, VCP, SKA3, SLC4A2, IRAG1, MATR3, NPHP1, IFI16, HSP90AA1, PRRT4, EIF3C, TCOF1, LARP1, RPRD2, PRPF40B, LIN37, TOP2A, CLGN, TJP2, APBA1, STK3,
ZNF106, OSBPL10, CIRSR, ASAP2, FYB1, KMT2B, EP400, CRYBG1, PRPF40A, RABGAP1L, TRMT112, IGFBP2, CLASP2, CDC45, NOP56, PRP4K, MLXIP, PRPF3, PAK2, USP14, HTATSF1, LTV1, MYOM1, ILF3, HNF1B,
PJA2, TYSND1, MAPKBP1, KDM2B, MICALL2, SEC63, NFKB2, ZC3H11B, NRBP2, SBF2, NOA1, FANCD2, MZF1, GOLGB1, BZW1, HS1BP3, MLPH, TANK, KCNMB4, XPO4, PLCL1, CCAR1, ERCC6L2, PRPF38A, PES1,
MYH6, NEMF, REEP3, HMGA1, WDHD1, EIF5B, ADCY9, SAFB2, USP16, PRKDC, TBC1D2B, MRE11, NOL10, GIGYF2, PAM, PGRMC1, CEBPZ, CSE1L, GPATCH2, PHRF1, ALMS1, MYBBP1A, FAM174B, TVP23C, MPHOSPH10,
NADK2, SEPTIN9, VTN, RILP, USP47, TAOK3, SRRM1, GON4L, SVIL, GTPBP4, RIC8A, IRS1, SUDS3, MECP2, CASZ1, XPC, ARID4B, CPSF3, FAM161A, MFAP1, WNK1, DENND2B, PAPOLA, NEK1, NUCKS1,
TFIP11, MYO10, WASHC3, CHD7, SENP6, FTSJ1, LOC102724159, DYNC2I1, SNAPC5, EZR, PLCE1, FANCM, SH3PXD2A, DLGAP4, CIBAR1, AQR, ADIPOR1, SF3B2, DEK, NFATC4, CHD9, RUBCN, SCAF11, GEMIN8, JRKL,
MYH9, TMX1, RABGAP1, PHIP, SURF6, NASP, PAF1, RBM10, NACA2, YLPM1, RSF1, ACACA, SSX2B, CCNH, MIER1, POLR3GL, ZMYM2, YIPF2, SSH1, FAM234B, TMX4, PELP1, CETN2, STIMATE, SLC6A15,
TRMT13, ARHGAP9, STRN4, ZEB1, GCFC2, IWS1, CERS2, CSTF3, DNAJB2, TCEAL2, PTPN23, CLPX, BAZ1B, KDM4C, VAT1L, SLF2, MDN1, SF3A1, CERS5, MAPK11, RMDN3, WRNIP1, CDC25B, CHRDL2, FBLN2,
CRNKL1, ARID4A, NKX2-2, ABCA2, MCCC1, RIOK3, SYNE2, EXO1, EIF2B5, AATF, CTR9, GTF2F1, XRCC1, PPP4R3A, ZEB2, MAP7D3, MYOM2, MAP3K4, RANBP3, HRC, FAM13A, KIF1B, PTPRCAP, BRD9, TRIM33,
SSRP1, SCRIB, WDR75, NAP1L1, SPECC1L, EVA1B, EHD2, HMOX2, PSEN1, EIPR1, QSER1, HDAC6, EIF2S2, RPLP0, MYBL2, KLHDC4, ARHGDIA
